# autosomal systemic lupus erythematosus type 16

Organism: Homo sapiens
Source: GenCC gene-disease validity submissions

Genes (4):
- C1R (complement C1r): supportive (autosomal dominant, Orphanet) PMID:28544690
- PLD4 (phospholipase D family member 4): supportive (autosomal dominant, Orphanet) PMID:40931063
- DNASE1 (deoxyribonuclease 1): supportive (autosomal dominant, Orphanet) PMID:11479590
- DNASE1L3 (deoxyribonuclease 1L3): moderate (autosomal recessive, Ambry Genetics); definitive (autosomal recessive, ClinGen) PMID:19559017 PMID:22019780; strong (autosomal recessive, Labcorp Genetics (formerly Invitae)) PMID:22019780 PMID:23666765; supportive (autosomal dominant, Orphanet) PMID:22019780; 1 more

Identifier: MONDO:0013743
